outer hair cell
Homo sapiens, Harmonizome dataset TISSUES Text-mining Tissue Protein Expression Evidence Scores

Any of approximately 25,000 hair cells in the organ of Corti, specialized as transducers of sound waves into nerve impulses and sensitive to low sound levels, easily damaged by loud noise (over 85 decibels), and probably involved in encoding information about the loudness of sounds. So called because they are nearer to the outside of the cochlea than are the inner hair cells. (BRENDA Tissue and Enzyme Source Ontology, BTO_0003666)

Set type: tissue
Association: protein-tissue associations from automated text-mining of biomedical literature
Measurement: association by text-mining

Genes (283):
SLC26A5, KCNQ4, WHRN, PJVK, PCDH15, CDH23, OTOF, OCM2, GJB2, TECTA, TMC1, ATP2B2, ATOH1, STRC, STRCP1, MCOLN3, MYO15A, OCM, POU4F3, TECTB, MYO7A, CEACAM16, SLC26A4, CHRNA4, USH1C,
TMC3, MYH14, SYP, P2RX2, NOX3, TMC2, CALB1, CALM3, CALM2, CALM1, OTOA, KCNQ5, SLC7A14, ELMOD1, CHAT, OSBPL6, DIAPH3, MYO3A, PLBD1, ELP1, GSDME, NOTCH1, RPS19, ACHE, PVALB,
SLC26A2, KCNQ1, SLC2A5, EML2, TMEM126A, PDZD7, SPTBN5, SLC26A6, NTF3, HES5, BARHL1, ANKRD22, CALB2, MYO6, MARCHF7, ELMOD2, TBL1X, ALG10B, JAG1, DNAJC5B, DNAH8, TBL1Y, KCNMA1, FGFR3, TRPC3,
PITPNM3, PITPNM2, TIMM8B, CHRNA10, KCNQ2, NEUROG1, KCNE1, NOB1, PLS1, EPB41, SLITRK6, SLC1A3, RIPOR2, SLC12A7, PKD1L3, NEUROD1, KCNJ10, GATA3, SLC26A3, OTOG, HEY2, CALCA, CASP3, KCNA10, JAG2,
GJB6, OTOR, PSAP, ENDOG, SYNJ2, CLRN1, SHROOM2, DNTT, EHD4, AGPS, TRPV4, CLCNKB, MYLK, BDNF, NLRP4, CTBP2, NGEF, LMO4, ADGRV1, ATP6AP1, FAT3, SUN1, GSDMA, PDE6C, FOXG1,
CLASP2, OLFM1, EHD2, KCNQ3, S100A1, KCNMB1, USH2A, DDR1, ATP8A1, USH1G, TRPV1, NOS3, MAP1S, CNGA4, TXNRD2, GLB1, GAD2, HPN, WDR1, AGO2, A4GALT, KCNN2, ATP2B1, FBXO2, SLC4A7,
CLDN14, PITPNM1, FAT4, VAPA, TRADD, DNM3, GRIA4, RSPO2, NQO2, MAP4, CAPNS1, CRCP, GAS2, BSN, SLC26A7, TOMM20, GNB5, GFI1, STT3A, PDYN, DGAT2L6, PLCE1, CLCNKA, RYR1, IMMT,
SLC12A1, MECOM, EHD1, SLC12A2, HCN1, P2RX7, PKD2L1, KLF10, HEY1, PAX2, DNM2, TBCE, MYH9, ENTPD8, SSTR5, SLC19A2, MAPRE2, EMILIN1, SYT4, P2RX4, BSND, CASK, DECR1, NHERF1, RIPK1,
COL11A2, ANTXR2, S100A6, EPB41L1, ACTB, MYO1E, AQP6, GFI1B, MYO1C, SOD2, GUCY2C, NPR1, SDF4, CNGA3, MAP4K4, CASP6, ACTG1, GSN, SSTR1, HEYL, MIR183, P2RX1, GAP43, COL11A2P1, GLS,
EPS8, CNGB1, CDC42, GRIA2, FGF20, CASP9, HSPA4, KCNA5, PDE9A, NCBP1, TPM1, MARVELD2, P2RX3, LFNG, HES1, ANK1, KCNE3, FTL, MCL1, DBH, PROX1, SHF, SPTBN1, FTH1, GPX1,
SPTB, COCH, DST, GJB3, BMP4, GLS2, CASP8, FGF1, TRPA1, INPP5A, PAX8, GRIP1, CHD7, PLCB1, SQLE, DLL1, SNCB, JUN, ESPN, PDZK1IP1, ENTPD2, SSTR2, DLG3, LAMA3, HSF1,
ETFA, DNAJC5, CLCN5, SIRT4, VANGL2, MAPK8, MBNL1, GDNF
